# IPO5

Organism: Homo sapiens
Source: miEAA, NPInter mature

microRNAs (56):
hsa-miR-211-5p hsa-miR-629-3p hsa-miR-302c-3p hsa-miR-4256 hsa-miR-9-3p hsa-miR-877-3p hsa-miR-548m hsa-miR-526b-3p hsa-miR-1251-5p hsa-miR-320b hsa-miR-320d hsa-miR-320a-3p hsa-miR-20b-3p hsa-miR-2116-3p hsa-miR-450a-5p hsa-miR-93-3p hsa-miR-513a-3p hsa-miR-200a-3p hsa-miR-323b-3p hsa-miR-519d-3p hsa-miR-106b-3p hsa-miR-514a-3p hsa-miR-4280 hsa-miR-544a hsa-miR-17-3p
hsa-miR-152-3p hsa-miR-514b-3p hsa-miR-324-3p hsa-miR-204-5p hsa-miR-141-3p hsa-miR-222-3p hsa-miR-2276-3p hsa-miR-16-1-3p hsa-miR-221-3p hsa-miR-452-3p hsa-miR-653-5p hsa-miR-603 hsa-miR-342-3p hsa-miR-4429 hsa-miR-320c hsa-miR-26b-3p hsa-miR-485-3p hsa-miR-217-5p hsa-miR-628-3p hsa-miR-3174 hsa-miR-4266 hsa-miR-142-3p hsa-miR-1205 hsa-miR-1256 hsa-miR-106a-3p
hsa-miR-150-3p hsa-miR-148a-3p hsa-miR-1182 hsa-miR-136-3p hsa-miR-20a-3p hsa-miR-148b-3p
